# intraciliary transport particle A binding

Organism: Sus scrofa
Source: Gene Ontology annotations
Aspect: molecular function
Evidence codes: IEA electronic annotation

Binding to an intraciliary transport particle A (IFT A) complex.

Genes annotated directly (2):
- TUB (TUB bipartite transcription factor): enables, IEA
- TULP3 (TUB like protein 3): enables, IEA

Identifier: GO:0120160
Synonyms: intraciliary transport complex A binding; intraflagellar transport complex A binding; intraflagellar transport particle A binding
Parent terms: is a protein-containing complex binding
